Organism: Homo sapiens
Source: ChEA3 tissue library, colon
Content: genes co-expressed with the factor in samples of this tissue

Co-expressed genes (300):
PDLIM1 RASD1 MAP1LC3A RAB32 GORASP1 PRXL2B SNORC FAM174B ANO7 LXN TUSC1 CPTP C8orf82 HOXA3 FCGRT AC009014.3 SCAMP2 ATOH1 TMEM171 CHMP6 CDK9 CDK2AP2 FAM3D MAPK7 NXPE4
NDUFA10 PLAGL1 SLC35A4 C9orf152 ELMO3 FABP5 C6orf136 RNF5 TRPT1 TMEM98 MARCHF3 LAMTOR1 CNKSR1 MPC1 SGSM3 CRB3 TMC4 GRN RNASE1 SUCLG1 EIF4EBP3 CBLC REEP4 PCTP ABHD11
PPDPF KGD4 RPH3AL LRRC26 B3GNT8 SPATA2 TTLL6 ARF3 PRR15L ITM2C TAPBPL MIR1199 SHD TBC1D10A ABHD14B SLC61A1 FXYD1 DECR2 TMPRSS4 AUP1 JUP IP6K2 SLC25A38 FUT6 CST3
ID3 SH2B1 COMMD7 RXFP4 HID1 RAB11B TMEM120A TMEM72 HSPB1 TMEM238 MT1E H2AJ NEU4 ZNRF2 UBALD2 FAM162A TRIM3 MFSD6L VPS37B RP11-80H5.5 PLPP6 SLC45A3 MEF2D PGCKA1 TNFRSF14
TSPAN7 COA3 SQOR TMEM238L NDRG2 DHRS4 ARAF CAPZB YIPF2 CRYL1 GAL3ST2 CAPN13 PRRG2 DELE1 IL10RB MIEN1 CXCL14 SPSB3 ZFPL1 WBP1 CHAT CCL15-CCL14 AC104532.2 KRTCAP3 MANSC1
DCAF6 TCN2 FBLIM1 FDX1 FHIP1B FOXD2 ZNF706 SIGIRR LYPLA2 BIN3 ZBTB7C DEGS2 PDSS2 C1orf210 RDH5 MRPL34 ZFAND2A CDX2 PEX16 DHRS4L2 FAM222B ZNF606 RP11-77K12.1 SPIN2B FAM120AOS
SPIB PEX11B RP11-404P21.8 GLOD5 DNAJC4 USP30 GPR35 CIAPIN1 PIGO TMEM176A GPR160 AIFM3 NDUFA12 SMAP1 PRSS8 GLYCTK ALDH2 CCDC61 PIK3R2 GATA6 LGALS3 DNAJB2 PHGR1 TTC38 ATAT1
MED16 NGEF ATP23 TP53I13 GALT MT1F CRACR2B SLC51B DHRS11 PLPBP COG1 MTG1 PYCARD ATP6V0D1 TPP1 WASH3P OCEL1 NPHP3-ACAD11 SLC25A5 CKMT1B TM9SF1 PYY MMP28 PNPLA7 NEURL1
MICOS13 RAB40B CPT2 CCDC92B FRMD1 MT1G TMEM134 CRACDL ATP5MC1 IL17RE CAAP1 MCRIP2 PRSS3 GNG5 CNPPD1 AVPI1 RBKS RABEP2 FUT3 CISD1 B3GNT6 ENTPD8 GSS TSPO TECR
F8A3 ANG POLD4 APP MUS81 DMRTA1 BLOC1S4 CCDC159 TAB1 SMPDL3A ATP5MC2 SNX7 ST6GALNAC3 AC011513.3 SOX30 DPAGT1 RABGGTA ADH1C RBM42 FEV PFN1 STX5 FKBP2 SIRT3 MT1X
RUSC1 SLC39A4 CYP39A1 ISOC2 NDUFS7 DCAKD ZSCAN18 BTD FOLR2 RP11-255H23.2 COMMD5 CARD19 ZDHHC12 SSH3 SEMA6A BRMS1 RP11-20I23.3 FN3K FLYWCH2 SMIM19 RP11-371E8.4 DBNDD2 IQSEC2 NAA38 WDR83OS
UNC5C TMEM11 SPDEF SP2 RXRG DAD1 ASL HCFC1R1 FMOD DTNBP1 RP11-599B13.6 PTTG1IP CH507-9B2.1 SELENBP1 COPE SEMA3F SH3BGRL3 RP11-561C5.4 OGDH BORCS8-MEF2B MOCS1 NDUFB4 TRIP4 TAPBP ZNF691

Transcription factor: HOXD1 (homeobox D1)
